Phenotype: abnormal adrenaline level
Species: Mus musculus
Database: Mouse Genome Informatics, Mammalian Phenotype annotations of single-gene genotypes
Description: aberrant concentration in the blood or tissues of this catecholamine hormone that stimulates the adrenergic receptors and that causes systemic vasoconstriction and gastrointestinal relaxation, stimulates the heart, and dilates bronchi and cerebral vessels
Identifier: MP:0003962
Synonyms: abnormal epinephrine level
Parent terms: is a abnormal hormone level; is a abnormal catecholamine level
Child terms with annotated genes: abnormal circulating adrenaline level (20); increased adrenaline level (12); decreased adrenaline level (15)

Genes whose perturbation gives this phenotype (5):
- Mrap2 (melanocortin 2 receptor accessory protein 2): Mrap2<tm1.1Maj>/Mrap2<tm1.1Maj> PMID:23869016
- Slc23a2 (solute carrier family 23 (nucleobase transporters), member 2): Slc23a2<tm1Nbm>/Slc23a2<tm1Nbm> PMID:12897061
- Th (tyrosine hydroxylase): Th<tm1Tna>/Th<tm1Tna> PMID:7592982; Th<tm1Srt>/Th<tm1Srt> PMID:10212311
- Ube3a (ubiquitin protein ligase E3A): Ube3a<tm1Alb>/Ube3a<+> PMID:22916201
- Vgf (VGF nerve growth factor inducible): Vgf<tm1Vlcg>/Vgf<tm1Vlcg> PMID:24497580

Further genes annotated to more specific terms (24):
Egln3 Nppa Rims2 Crh Pnmt Chga Vav3 Chgb Adipoq Nr3c1 Cyp11a1 Mc2r Adcyap1 Bmal1 Agtr2 Acvrl1 Dbh Slc6a2 Npas2 C2cd5 Arrdc3 Fto Pomc Vav2
